Organism: Homo sapiens
Source: ChIP-Atlas target genes
Method: ChIP-seq peaks within 1 kb of the transcription start site, averaged over public experiments; at most 1,000 genes are listed

Genes ranked by mean peak score (1000):
NPAS4, IQSEC3, XKR7, MTRNR2L2, HTR5A, MTRNR2L8, CELSR3, NTSR2, INSM2, RAB37, CPLX2, GLRA1, STX16, LRRC59, BARHL1, NUF2, CHGB, L1CAM, NSFL1C, SRRM3, EIF4A3, MRPL40, HIRA, NUP214, POTEH,
MED23, RGPD2, AFDN, FAM227B, DTWD1, GTF3C3, TRIP4, SF3A3, PPP2R5A, NHLRC1, SNAP25, MRPL53, NDUFS3, KBTBD4, SPATC1L, CCDC88A, RGPD1, PGAM4, RANBP3, RAD54L2, DHRS4L2, CDK5RAP1, HECTD1, WDR35, WASHC1,
POLR3E, MRPL44, TMEM248, MAPK8IP2, EXOSC6, PLEKHM3, CASC3, DTD2, INTS12, GSTCD, GIPR, USPL1, HMGB1, IPO4, PET117, KAT14, RGPD6, RGPD5, MTF2, CDIP1, SCRT2, TMEM242, SCAP, FRA10AC1, STX18,
POLR2C, SCFD1, RABGGTA, AHI1, HUS1, C19orf53, ABCC6, MRPS28, HDAC4, ENOSF1, TSEN15, RBBP5, TBC1D19, RANBP2, ACIN1, GTF2H2, NDUFAF5, ESF1, CHEK1, NRL, H4C12, DCAF11, POLR2J3, TBC1D13, SERINC4,
HYPK, FITM2, COPS7B, EPHA10, AAR2, METTL9, HES3, FUZ, PSMG1, HEATR5A, TACO1, CACYBP, PPIL2, HMGA1, LRRC37A3, DCP1A, COA1, TEFM, SLC35A3, GTF2H2C, PKP4, GOPC, WDR36, SAR1B, MOB4,
MFF, ACTR5, NBPF1, MDP1, UNC80, KCNK12, PRMT5, SCRT1, DNAH14, MNAT1, PSMF1, ANKRD36C, SCAND1, DCAF10, NME1-NME2, NME1, CCDC92B, DYNLT2, ICE2, ERMARD, ANKRD36, MRPS31, ZNF337, NOL7, NAT10,
ZNF391, USP37, CNOT9, SLX1B, SLX1A, BOLA2B, BOLA2, SYBU, TMEM106B, ZNG1A, ZNF23, SLC25A21, MRPL21, IGHMBP2, RAB5IF, LHFPL5, TOP3B, BAG6, HDAC2, DDX1, PLCB1, PEX3, ADAT2, SLC44A1, GSTA4,
ZSCAN30, TMX4, TIGD1, EIF4E2, DPY19L4, ANKAR, ARL6IP1, RTF2, PHF3, RGPD8, RSPH3, SCNN1G, RPS7, NCOA5, LZTR1, FERMT1, SMARCD2, RFC1, RPL5, NDUFA12, DUS1L, AP3S2, LEMD3, CCDC107, SNRPB2,
TCFL5, HM13, SEC14L1, IFT56, SST, SNX17, EIF2B4, PKIG, RBM45, GTF2H2C_2, CWC25, IFT38, KIAA1586, SURF6, NFAT5, HBQ1, TRUB2, SECISBP2L, COQ4, ZNF770, MRTFB, MRS2, PYURF, PIGY, HERC3,
GOT2, BRMS1L, PTPRS, SPOP, POLE4, AATF, METAP1, TAMM41, IFNAR1, CRNKL1, CFAP61, HEMK2, TTC4, VPS36, PMVK, GORASP2, ATP5MC2, BOLA2-SMG1P6, THOC3, KANSL3, H4C15, H4C14, ALG10, UFD1, NFE2L2,
EXOG, CDC45, POLG2, PMS2, OPA1, AIMP2, SAAL1, PCID2, CUL4A, BCL7C, PCNA, DHX8, TVP23B, MRPL3, TUBGCP3, NOC3L, ATXN2L, SLC35F5, ELOVL2, UGGT1, MIPOL1, SMIM8, PARL, SLC39A13, FSIP2,
TRMT61B, DNAJC6, STAT3, RRP1B, NUP54, HSF2BP, GMCL1, FANCD2, DCP1B, LDAH, EBAG9, MMP24, CDC73, ADGRG6, TMA16, TINF2, TTLL4, ERCC6L2, ALKBH3, VRK2, MRPS23, SDHAF3, HSPE1-MOB4, HSPE1, HSPD1,
FAM177A1, RRN3, IRF9, NCKIPSD, ATP5F1E, IFT70A, SSBP1, NUBP1, LUC7L, IKZF3, DHDDS, USP30, RSRP1, MARCHF7, TP53I3, PLD6, WTAP, SOD2, PYGB, POTEJ, PRAME, OGDHL, SEC23A, PHF1, DHRS13,
COMMD1, CCT4, ZNF843, THUMPD1, CHRNB2, ABT1, ZNF165, RHOT2, POLR2D, NEURL2, CTSA, PRMT2, NPPB, EXOC2, VPS33A, NAGK, MTIF2, LAMP1, ANK1, SPAG16, DHX40, CCDC146, ZMPSTE24, GHR, RNF149,
CSTF1, XTBD1, AURKA, UGGT2, TTPAL, SNRPB, SIK2, CFL2, AMZ2, ZNF212, KMT2C, METTL5, COX18, VTA1, NMBR, LATS1, C17orf75, VPS4A, NOB1, GEMIN5, FAM228B, SELENOH, MTFR2, BUD13, ZC3H6,
EIF2S2, EEF2K, BMS1, ATAD2B, ZNF341, WRNIP1, NDUFA10, MRPL17, CEP68, B3GAT2, ZSWIM7, ZFYVE9, XYLB, TTC19, TMEM169, TARS3, SNX14, PECR, GCFC2, TMEM230, ROMO1, RNMT, RABL2B, NFS1, MIMS1,
CEP192, PHOSPHO2, KIF16B, ERN1, EFCAB13, CFAP210, FAM133B, COQ7, MRPL39, MPHOSPH10, MCEE, COMMD2, CERS6, HAPSTR1, ABCA3, PELI1, GCA, MTMR2, GMDS, DDX42, CCDC47, VARS1, TMEM18, SMIM26, SLC25A40,
DUS2, DDX28, DBF4, CCNL1, ZFP1, SLC7A6OS, RALGAPA1, PRMT7, GINS1, BPTF, PHF20, COPS8, RPL6, PTPN11, AGPS, SERINC3, ORC2, TRDMT1, SF3B5, P4HA1, CMTR2, ZCCHC7, TMEM41A, MCUR1, KLHL20,
GGACT, DNAJC19, CMTR1, CAB39, ASCC3, TCTN3, ITGAV, DPH7, SLC24A1, RMND5A, MTHFS, MBIP, INTS14, FMNL3, DNAJC11, TOMM22, TM9SF1, CCNC, ZNF721, TPH2, PIGG, MRPS5, ERCC4, EDEM2, FBXO4,
EAPP, PSMD6, CCDC138, AKAP9, AARS2, SYP, DDX18, AURKAIP1, ZSCAN9, SRSF6, RPS6, PSMD3, CLTC, ABCC5, TDRD7, KATNA1, USP40, TRMT6, NDUFC2-KCTD14, NDUFC2, MCM8, GMNN, WASHC2C, RNF146, H3C3,
CALM2, PGRMC2, MCOLN1, KIFC1, WDR43, IFT70B, SLC25A51, RPS15A, PCMTD2, GRIA2, ANKEF1, STEAP1, RBBP9, ABCB6, ZNF638, ZNF593, C1orf232, AJUBA, ABCA5, PPP1CB, PDZD9, NUS1, L3HYPDH, JKAMP, TMEM14A,
RNF141, PCK2, MYO1B, DSN1, TMX1, MIA2, FANCL, SACK1D, CALM1, VCPKMT, RWDD3, RNF130, PFN4, MRPS35, H4C11, GPCPD1, GGA2, FGFBP3, EFTUD2, DNAAF19, TFPT, TBCD, SEC13, PRPF31, NDUFAB1,
KCTD5, FUS, FOXJ3, ATXN1L, YWHAB, PINX1, OSBPL8, MPHOSPH6, DCLRE1B, AP4B1, RPS3A, RMDN2, MRPL58, MAT2A, KNOP1, ERCC1, TRIAP1, HES6, ZNF248, SLC13A3, SCGN, P2RX6, EIF2D, WDSUB1, SDR39U1,
SAYSD1, RPLP1, RAD50, MAN1A1, DMAP1, SRSF2, RPL37A, NUDT15, NCOA3, MFSD11, FBXO33, TM9SF4, GARS1, CTNNB1, PEX39, C14orf119, ZNF219, SRPRB, SPTSSA, SETD9, PIP4P2, NT5DC1, NCK1, CPPED1, ARL6,
NET1, EVI5, DSTN, BFSP1, RTTN, PHF19, H4C3, ATIC, PARD6B, KCNH1, DRG2, CCDC59, TRAF6, FASTKD4, SUMF2, RAG1, H2BC17, H2AC17, FTCDNL1, ASNSD1, ASDURF, TSN, OXA1L, MMADHC, DEF6,
ZNG1B, AMMECR1L, SECISBP2, PRICKLE4, ORC4, MBD5, FRS3, XRN2, TCAF2, SNX5, SGF29, MGME1, WDR45B, TTC23L, TBL3, RPL37, NFKBIA, KDM3A, CCT2, ARL8B, XPO5, POLH, NDUFAF6, IL1RAP, FAM110A,
ERCC5, EIF3CL, EIF3C, ANKRD36B, SARAF, RIF1, GNPNAT1, FIGNL1, ESCO1, STAG1, SPTLC2, LOC100287896, LIPT2, KLHL12, CPSF1, TRIM44, SPRYD7, PGBD2, MTERF1, MORN2, EXD2, DHX57, CLTB, UBE2Q1, TAB1,
RWDD1, RNF43, RBM18, MRRF, KIZ, ERMP1, ERI1, COCH, ASB6, VWC2L, USP14, MKS1, GEMIN7, DHRS4, CRBN, AIP, THAP7, LAMTOR5, TSLIG3B, DCAF8, TTI1, RPRD1B, PMS1, ORMDL1, UTP3,
STK10, SNRNP48, RBL1, KCTD18, GTF3A, ZKSCAN8, SVOP, SRFBP1, SOD1, SEC62, FRG1, AGFG1, TVP23C, POLR1B, NOL10, HEATR1, FAM149B1, ECD, ARFGAP3, TEX261, PUM2, KDM8, SRSF7, R3HCC1, NOL11,
MARS2, HINT3, NAE1, FNIP1, CNEP1R1, ACSF3, STAT1, SF3B6, PIAS1, MRPS24, GFM1, DIABLO, CHMP7, PRKAB2, MRM3, GLOD4, GALK2, FAM162A, COPS2, CHD1L, MIX23, FAABTP, NDUFA2, LPIN3, L2HGDH,
IK, ETV3, DMAC2L, AHCY, TSPOAP1, PHACTR4, NANP, MRPS18C, LOC112694756, HELQ, TSLIG3A, FAM120B, EXOC6B, CUL9, MITD1, MFAP3, FAM114A2, COQ2, SNRPC, NAA20, MC5R, CEP126, ATRN, ATP6V1B2, STAM2,
RSAD1, KIAA1958, HSDL2-AS1, C1orf53, BIRC3, AGK, TPD52L1, TOP1, STXBP6, PROS1, PPA2, PDS5B, GRM1, SSNA1, HBS1L, G2E3, ANAPC2, TXNDC15, TNFRSF21, RBM28, RAB18, MAGOHB, LRRC57, ITSN2, HAUS2,
ERLEC1, COQ9, CIAPIN1, ASB3, ZGPAT, PPP1R3D, PPAT, PAICS, L3MBTL1, HS1BP3, HEXA, FAM217B, CHMP4A, ARID2, ARFRP1, ACSL3, ACBD6, TENT4B, RSRC1, NUP153, HEXB, TXNDC9, PDCD6IP, ITGB3BP, EIF5B,
EFCAB7, DNAJC10, DIAPH1, CLU, ARL4D, ANKRD31, ZNF133, UBE2V2, MAPK1IP1L, FAAH, DNAJC2, COMMD9, CHGA, ANAPC1, TMEM222, SUPT3H, SRP54, SEH1L, RTEL1, RNASEH2C, CUEDC1, ACYP2, TRMO, SLC25A13, RPTOR,
PPIP5K2, PNPT1, NUP62, KAT7, IL4I1, GIN1, FIS1, ECHDC1, CYB561D1, CLEC16A, BBS5, ATF5, ZNF326, TRAK2, TMEM68, TGS1, STRADB, SNRPD1, PPP4R3B, LRRC58, IFNGR1, H1-2, FNIP2, YAE1, STEAP2,
RNASEH1, ETFDH, EPM2A, DCPS, CZIB, C4orf46, C15orf61, UGDH, TNPO3, TCAIM, RIOK1, PPM1G, OTUD6B, NOTCH2NLC, GOLGA4, CCDC174, CAGE1, ALMS1, AGL, TMEM186, SCAF11, PMM2, KPNB1, GPN1, COG7,
CCDC43, CCDC121, SRXN1, RBM48, PPP4R3A, PEX1, NPHP1, COG2, ARL5A, ZNF292, NHEJ1, MRPS2, HEBP2, FARSB, EIF4ENIF1, DPY30, CYB5R4, PIERCE1, BOLA3, USP42, TATDN3, SIKE1, NSL1, JMJD1C, EIF2B3,
CCN2, ADK, ZNF451, UBE2D3, THEM4, SLC12A5, RPL23, PSMD12, PCYOX1, IARS1, DCXR, COBLL1, CISD2, AKAP19, BPHL, ALG1, ADAM17, ABHD3, XKR9, PTEN, POLR3F, NT5C, LACTB2, KLLN, GRPEL2,
GINS3, FAN1, DZANK1, CRYZL2P-SEC16B, CLK1, C10orf88, PSMD7, MTHFD2L, H2BC14, H2AC14, ERAP1, CBX1, PSMC4, POMP, MKNK1, BIRC6, VPS35, SUGT1, STK25, SRSF11, SRSF1, SNAP47, ODC1, JMJD4, H4C2,
ARHGAP29, ZCCHC24, POMZP3, FAM161B, COQ6, ADPGK, UTP4, UCHL5, RO60, NSA2, MSL2, HDDC2, GFM2, FZD5, DNPH1, DERPC, COPS7A, CHTF8, CDCA7, TRMU, SMG1, PRKRIP1, MAP7, LSM5, FRMD3

Factor: DNMT1 (DNA methyltransferase 1)
